Gene list: Alzheimer's disease without neurofibrillary tangles
Species: Homo sapiens
Database: Enrichr library Rare Diseases AutoRIF ARCHS4 Predictions
Set type: genes associated with a disease
Resource: https://amp.pharm.mssm.edu/geneshot/

Genes (200):
ATP6AP1, SIRPA, CD14, CLPTM1, SEPTIN5, CD81, TTYH3, NRXN2, ASPNAT, TAOK2, SLC36A1, SH3BP5L, NGEF, EMILIN2, BRSK1, TOM1L2, PLEKHM2, MAPKAPK2, SPTBN4, DCTN1, ATP6V1B2, MTSS2, IDS, CD68, SPRYD3,
TMBIM1, MGAT1, SLC15A3, SLC22A17, WBP2, CTSD, TPCN1, PLEKHO2, DNAJB2, NINJ1, LGMN, SLC25A23, MAPK8IP1, GABARAPL1, CAMKK2, DNAJC5, PDXK, C1QA, PFKFB3, IGSF8, NUCB1, YWHAG, EPB41L3, USF2, PPP2R5B,
CST3, OGFRL1, STAB1, LAMP1, TOM1, IQSEC1, GNAO1, RAB7B, GNS, CHMP4B, PRKACA, SLCO2B1, TMEM127, SBF1, DYNLL2, ABR, FAM20C, CTSB, PPP1R9B, GRIN1, TBC1D9B, GNB1, SLC17A7, PNPLA6, ACP5,
LYNX1, RUSC2, CAMTA2, GAA, PRKAR1B, TIMP2, MAP7D1, MEGF8, YWHAH, AP1B1, DENND5A, ACAP3, SDF4, DLG4, ADORA1, ADGRB2, ARHGEF25, CLSTN3, RAB35, GNB2, SCAF1, CLCN7, PLEKHB1, DAGLA, OGFR,
BCL2L2, KLC2, KIAA0513, RAB5C, NAPA, ABHD12, ARF3, ATN1, NACC2, ARL8A, RNASE1, PIP5K1C, GPRC5B, PLD3, CAMK2A, GDI1, TEF, GAS7, PACSIN1, TMEM63B, DIRAS1, CEBPB, ABCA2, AGAP3, CSF1R,
SYN1, LMTK3, PTPA, FCGRT, MYO9B, NCS1, ATRN, CALM3, PHYHIP, TOLLIP, TPPP, ZFYVE28, LMTK1, NDFIP1, PSAP, ATP1A3, KCNJ9, ACP2, PPP1R12C, ARHGEF2, RASSF4, KIF5A, MAPRE3, SLC66A2, KIAA0930,
TNIP1, RAPGEF1, THRA, PI4KA, LGI3, GNAI2, CPLX2, SNPH, MINK1, CNTNAP1, PDZD4, ARHGEF10L, SRC, CDC42BPB, SPTAN1, ZER1, PI4K2A, CTIF, CENPB, MAN2B1, ABCD1, C1QC, PPARD, NPL, ATP6V0C,
TFE3, MAP1A, HCN2, ARHGEF11, NDRG2, PPP3R1, FAIM2, GRN, METRNL, DNM1, GRINA, FBXL16, KIF1A, MTURN, MAP3K10, RALGDS, FAM168A, GABBR1, SNCB, CTSZ, ATXN7L3, CADM3, ITPK1, NCDN, CLIP2
